tight junction assembly
Mus musculus, Gene Ontology annotations

A cellular process that results in the aggregation, arrangement and bonding together of a set of components to form a tight junction. A tight junction seals cells together in an epithelium in a way that prevents even small molecules from leaking from one side of the sheet to the other.

Identifier: GO:0120192
Synonyms: occluding cell junction assembly; occluding junction assembly
Parent terms: is a cell-cell junction assembly; is a tight junction organization
Child terms with annotated genes: bicellular tight junction assembly (33); tricellular tight junction assembly (2)
Aspect: biological process
Evidence codes: IBA biological aspect of ancestor; IEA electronic annotation; IMP mutant phenotype; ISO sequence orthology; ISS sequence or structural similarity

Genes annotated directly (9):
- Actg1 (actin, gamma, cytoplasmic 1): involved in, IEA; ISO
- Cldn11 (claudin 11): involved in, IBA; ISO
- Cldn18 (claudin 18): involved in, IMP PMID:22079592; IBA
- Cldn5 (claudin 5): involved in, IMP (occurs in brain microvascular endothelial cell) PMID:30734065; IBA
- Dsg3 (desmoglein 3): involved in, ISO
- Ephb2 (Eph receptor B2): involved in, ISO; IEA
- Mpdz (multiple PDZ domain crumbs cell polarity complex component): involved in, IBA
- Patj (PATJ, crumbs cell polarity complex component): involved in, ISS; IBA
- Slc32a1 (solute carrier family 32 (GABA vesicular transporter), member 1): acts upstream of or within, IMP (part of establishment of blood-brain barrier) PMID:29086765

Shown not to apply (1):
- Cldn12 (claudin 12): involved in, IMP PMID:31511021

Further genes annotated to more specific terms (35):
Ildr1, Cldn6, Frmpd2, Cldn9, Marveld2, Cldn1, Esam, Pdcd6ip, Arl2, Lsr, Marveld3, Pof1b, Cldn3, Mpp7, Grhl2, Ocel1, Cdh5, Pard3, Slc39a9, Srf, Pecam1, Afdn, Wnt11, Ocln, Micall2,
Itgb1, Actn4, Pak2, Rab13, Tbcd, Dlg1, Cgn, Ect2, Cdh1, Ramp2
